# BCL11B

Organism: Homo sapiens
Source: miEAA, miRTarBase mature

microRNAs (50):
- hsa-miR-527
- hsa-miR-25-3p
- hsa-miR-6508-3p
- hsa-miR-16-5p
- hsa-miR-532-3p
- hsa-miR-3926
- hsa-miR-378g
- hsa-miR-6860
- hsa-miR-363-3p
- hsa-miR-367-3p
- hsa-miR-6738-3p
- hsa-miR-150-5p
- hsa-miR-612
- hsa-miR-8070
- hsa-miR-944
- hsa-miR-92a-3p
- hsa-miR-4726-5p
- hsa-miR-8066
- hsa-miR-1285-3p
- hsa-miR-3938
- hsa-miR-6832-3p
- hsa-miR-330-3p
- hsa-miR-330-5p
- hsa-miR-642a-5p
- hsa-miR-552-5p
- hsa-miR-4311
- hsa-miR-4713-5p
- hsa-miR-26b-5p
- hsa-miR-4486
- hsa-miR-4772-3p
- hsa-miR-186-5p
- hsa-miR-4667-3p
- hsa-miR-92b-3p
- hsa-miR-183-5p
- hsa-miR-326
- hsa-miR-4640-5p
- hsa-miR-128-3p
- hsa-miR-2276-3p
- hsa-miR-5189-5p
- hsa-miR-3119
- hsa-miR-1224-3p
- hsa-miR-203a-3p
- hsa-miR-3187-5p
- hsa-miR-518a-5p
- hsa-miR-1470
- hsa-miR-137-3p
- hsa-miR-2116-3p
- hsa-miR-544a
- hsa-miR-218-5p
- hsa-miR-32-5p
